GO term: L-fucose catabolic process
Species: Rattus norvegicus
Database: Gene Ontology annotations
Description: The chemical reactions and pathways resulting in the breakdown of L-fucose (6-deoxy-Lgalactose).
Identifier: GO:0042355
Synonyms: L-fucose breakdown; L-fucose catabolism; L-fucose degradation
Parent terms: is a hexose catabolic process; is a L-fucose metabolic process
Aspect: biological process
Evidence codes: ISO sequence orthology; ISS sequence or structural similarity

Genes annotated directly (1):
- Hsd17b14 (hydroxysteroid (17-beta) dehydrogenase 14): involved in, ISS; ISO
